Centruroides elegans: curated Gene Ontology annotations
Source: UniProt-GOA
Evidence codes: EXP inferred from experiment; ISS sequence or structural similarity

extracellular region (cellular component, GO:0005576)
- P0C892 (Potassium channel toxin gamma-KTx 1.7): located in, EXP PMID:18338253
- Q86QV6 (Potassium channel toxin gamma-KTx 1.2): located in, ISS
- P0C165 (Potassium channel toxin alpha-KTx 2.12): located in, EXP PMID:16026809
- Q86QV5 (Potassium channel toxin gamma-KTx 3.2): located in, ISS
- P0C893 (Potassium channel toxin gamma-KTx 1.8): located in, EXP PMID:18338253
- Q86QV4 (Potassium channel toxin gamma-KTx 4.8): located in, ISS
- P0C164 (Potassium channel toxin alpha-KTx 2.11): located in, EXP PMID:16026809
- P0C163 (Potassium channel toxin alpha-KTx 2.10): located in, EXP PMID:16026809
- P0C162 (Potassium channel toxin alpha-KTx 2.9): located in, EXP PMID:16026809
- P0C161 (Potassium channel toxin alpha-KTx 2.8): located in, EXP PMID:16026809
